# CDKL5

Organism: Homo sapiens
Source: Harmonizome dataset KEA Substrates of Kinases
Set type: kinase
Association: substrate-kinase associations from low-throughput or high-throughput phosphoproteomics data
Measurement: association by data aggregation

cyclin-dependent kinase-like 5. This gene is a member of Ser/Thr protein kinase family and encodes a phosphorylated protein with protein kinase activity. Mutations in this gene have been associated with X-linked infantile spasm syndrome (ISSX), also known as X-linked West syndrome, and Rett syndrome (RTT). Alternate transcriptional splice variants have been characterized. [provided by RefSeq, Jul 2008] (NCBI Entrez Gene Database, 6792)

Genes (2):
LRRC4C, CDKL5

Link: http://www.ncbi.nlm.nih.gov/gene/6792
